# GO0031663 lipopolysaccharide mediated signaling pathway

Organism: Rattus norvegicus
Source: miEAA, miRWalk GO mature

microRNAs (5):
rno-miR-290 rno-miR-24-3p rno-miR-125a-5p rno-miR-125a-3p rno-miR-455-5p
